Organism: Homo sapiens
Source: Enrichr library PFOCR Pathways 2023
Set type: genes read from a pathway figure of a published paper
Resource: https://pfocr.wikipathways.org/

Genes (18):
- ADAP1 (ArfGAP with dual PH domains 1)
- AKAP12 (A-kinase anchoring protein 12)
- CASP7 (caspase 7)
- DAG1 (dystroglycan 1)
- EMP1 (epithelial membrane protein 1)
- EXOSC7 (exosome component 7)
- FER (FER tyrosine kinase)
- FOS (Fos proto-oncogene, AP-1 transcription factor subunit)
- HELLS (helicase, lymphoid specific)
- JUP (junction plakoglobin)
- LMNA (lamin A/C)
- NARS1 (asparaginyl-tRNA synthetase 1)
- NEXN (nexilin F-actin binding protein)
- NKTR (natural killer cell triggering receptor)
- PPARD (peroxisome proliferator activated receptor delta)
- RCC2 (regulator of chromosome condensation 2)
- SPN (sialophorin)
- TARS1 (threonyl-tRNA synthetase 1)

Gene set: PMC4472614 F4
Study: PMC4472614
